Organism: Caenorhabditis elegans
Source: WormEnrichr library GO Molecular Function GeneRIF
Set type: genes linked to the term through PubMed papers that mention both

Genes (46):
- aha-1 (Aryl hydrocarbon receptor nuclear translocator homolog)
- ahr-1 (Aryl hydrocarbon receptor protein 1)
- air-2 (Aurora/IPL1-related protein kinase 2)
- cam-1 (Tyrosine-protein kinase receptor cam-1)
- ced-10 (Ras-related protein ced-10)
- clk-1 (NADPH-dependent 3-demethoxyubiquinone 3-hydroxylase, mitochondrial)
- clp-1 (Calpain clp-1)
- csn-5 (COP9 signalosome complex subunit 5)
- cul-4 (Cullin-4)
- daf-12 (Nuclear hormone receptor HR3;Nuclear hormone receptor family member daf-12)
- daf-16 (Forkhead box protein O)
- dcr-1 (Death-promoting deoxyribonuclease)
- dlk-1 (Mitogen-activated protein kinase kinase kinase dlk-1)
- gck-3 (Germinal center kinase 3)
- glh-1 (ATP-dependent RNA helicase glh-1)
- goa-1 (Guanine nucleotide-binding protein G(o) subunit alpha)
- isp-1 (Cytochrome b-c1 complex subunit Rieske, mitochondrial)
- jnk-1 (Stress-activated protein kinase jnk-1)
- kgb-1 (GLH-binding kinase 1)
- ksr-1 (Kinase suppressor of Ras A)
- lin-18 (Inactive tyrosine-protein kinase RYK)
- lin-45 (Raf homolog serine/threonine-protein kinase)
- mak-1 (MAP kinase-activated protein kinase mak-1)
- max-2 (Serine/threonine-protein kinase max-2;non-specific serine/threonine protein kinase)
- mek-1 (Dual specificity mitogen-activated protein kinase kinase mek-1)
- mig-10 (Abnormal cell migration protein 10)
- mig-2 (Ras-related C3 botulinum toxin substrate 1;Signal recognition particle protein)
- mps-1 (MiRP K channel accessory Subunit)
- nrde-2 (Nuclear exosome regulator NRDE2)
- pac-1 (GTPase-activating protein pac-1;PH domain-containing protein;Rho-GAP domain-containing protein)
- par-6 (Partitioning defective protein 6)
- pha-4 (Defective pharyngeal development protein 4)
- pmk-1 (Mitogen-activated protein kinase pmk-1)
- rab-5 (small monomeric GTPase)
- rack-1 (Small ribosomal subunit protein RACK1)
- rsr-2 (SRRM2 protein homolog rsr-2)
- sax-3 (Protein sax-3)
- scpl-1 (CTD small phosphatase-like protein 1)
- shc-1 (SHC-transforming protein homolog 1)
- taf-4 (Transcription initiation factor TFIID subunit 4)
- tbc-2 (PH domain-containing protein)
- tpk-1 (thiamine pyrophosphokinase 1)
- unc-22 (Twitchin;non-specific serine/threonine protein kinase)
- unc-89 (Muscle M-line assembly protein unc-89)
- vps-34 (Phosphatidylinositol 3-kinase catalytic subunit type 3)
- xbp-1 (X-box-binding protein 1)

Gene list: JUN kinase binding (GO:0008432)
